Organism: Homo sapiens
Source: miEAA, miRTarBase mature

microRNAs (52):
- hsa-miR-106a-3p
- hsa-miR-1200
- hsa-miR-122-5p
- hsa-miR-1236-3p
- hsa-miR-1267
- hsa-miR-1304-3p
- hsa-miR-130a-3p
- hsa-miR-130b-3p
- hsa-miR-183-5p
- hsa-miR-204-5p
- hsa-miR-211-5p
- hsa-miR-216a-5p
- hsa-miR-301a-3p
- hsa-miR-301b-3p
- hsa-miR-3074-5p
- hsa-miR-3135b
- hsa-miR-3194-3p
- hsa-miR-3652
- hsa-miR-3666
- hsa-miR-367-5p
- hsa-miR-3680-5p
- hsa-miR-3685
- hsa-miR-378a-5p
- hsa-miR-384
- hsa-miR-4295
- hsa-miR-431-5p
- hsa-miR-4324
- hsa-miR-4329
- hsa-miR-4423-5p
- hsa-miR-4430
- hsa-miR-4524a-3p
- hsa-miR-454-3p
- hsa-miR-4755-5p
- hsa-miR-4772-3p
- hsa-miR-4797-5p
- hsa-miR-5006-3p
- hsa-miR-5007-5p
- hsa-miR-504-3p
- hsa-miR-5197-5p
- hsa-miR-544b
- hsa-miR-5691
- hsa-miR-623
- hsa-miR-627-3p
- hsa-miR-6501-5p
- hsa-miR-6750-3p
- hsa-miR-6796-3p
- hsa-miR-6805-3p
- hsa-miR-6832-3p
- hsa-miR-6890-3p
- hsa-miR-7152-5p
- hsa-miR-744-3p
- hsa-miR-924

microRNA set: GP2
